# positive regulation of aggrephagy (GO:1905337)

Organism: Homo sapiens
Source: miEAA, GO Annotations indirect mature

microRNAs (30):
- hsa-let-7b-5p
- hsa-miR-106b-5p
- hsa-miR-1226-3p
- hsa-miR-128-3p
- hsa-miR-1296-3p
- hsa-miR-143-3p
- hsa-miR-16-5p
- hsa-miR-17-5p
- hsa-miR-193b-5p
- hsa-miR-194-3p
- hsa-miR-216a-3p
- hsa-miR-221-3p
- hsa-miR-26b-5p
- hsa-miR-3170
- hsa-miR-3190-3p
- hsa-miR-324-5p
- hsa-miR-34a-5p
- hsa-miR-3681-3p
- hsa-miR-421
- hsa-miR-4491
- hsa-miR-4645-5p
- hsa-miR-4657
- hsa-miR-4673
- hsa-miR-4755-3p
- hsa-miR-6079
- hsa-miR-671-5p
- hsa-miR-6742-5p
- hsa-miR-6828-5p
- hsa-miR-6833-5p
- hsa-miR-6855-5p
